utilization of sulfur source: decreased
Candida albicans SC5314, Candida Genome Database phenotype annotations

The ability to utilize the specified compound as a source of sulfur.

Child terms with annotated genes: utilization of sulfur source: decreased (cystine) (1)

Genes whose perturbation gives this phenotype (3):
- JLP12: null, homozygous diploid, classical genetics, unable to grow on sulfonates (inlcude taurine, benzene sulfonate, and taurocholate) as the sole sulf PMID:42003610
- MET32: null, homozygous diploid, classical genetics, unable to grow on sulfonates (inlcude taurine, benzene sulfonate, and taurocholate) as the sole sulf PMID:42003610; null, homozygous diploid, classical genetics, fails to transport the thiol tripeptide GSH as a sulfur source PMID:42003610
- SEO13: null, homozygous diploid, classical genetics, fails to transport the thiol tripeptide GSH as a sulfur source PMID:42003610

Further genes annotated to more specific terms (1):
ALP1
